Set: Lymphosarcoma
Species: Homo sapiens
Database: Enrichr library Rare Diseases AutoRIF ARCHS4 Predictions
Set type: genes associated with a disease
Resource: https://amp.pharm.mssm.edu/geneshot/

Genes (200):
ABCA7, AC013264.1, ACAP1, ADAM8, ADCY7, ADGRE2, ADGRE5, ADORA2A, AKNA, ALOX5, AOAH, AP5B1, APBB1IP, ARAP1, ARHGAP25, ARHGAP27, ARHGAP30, ARHGAP4, ARHGAP45, ARHGAP9, ARHGEF1, ARHGEF2, ARID5A, ARRB2, ATP2A3,
BCL3, CARD11, CARMIL2, CCDC69, CCDC88B, CCDC88C, CD37, CD4, CD48, CD53, CDC42SE1, CORO1A, CORO7, CRTC2, CSF2RB, CSK, CTSS, CYTH1, CYTH4, DEF6, DENND1C, DENND4B, DOCK2, DOCK8, DOK3,
EFHD2, EHBP1L1, EHD1, ELF4, ELL, EML3, ETS1, EVI2B, FBRS, FERMT3, FGD3, FGR, FMNL1, FNBP1, GBP2, GMIP, GNAI2, GPR132, GPSM3, GRK2, GRK6, HCK, HCLS1, HELZ2, HLA-A,
HLA-B, HLA-E, IKZF1, IL10RA, IL16, IL17RA, IL4R, INPP5D, IRF1, IRF5, IRF9, ISG20, ITGAL, ITGAX, JAK3, KDM2A, KLF13, LAPTM5, LCP1, LCP2, LGALS9, LILRB1, LILRB2, LILRB3, LIMD2,
LITAF, LRCH4, LSP1, LYN, MAN2B1, MAP4K1, MLLT6, MOB3A, MX2, MYO1G, MYO9B, NBEAL2, NCF1, NCF1B, NCF1C, NCF2, NCKAP1L, NFKB1, NFKB2, NLRC5, NOD2, OAS2, OGFR, P2RY8, PARP10,
PARP14, PARVG, PIK3AP1, PIK3CD, PIK3R5, PILRA, PLCB2, PLEKHA2, PPM1M, PPP1R18, PPP6R1, PRKCD, PSD4, PTK2B, PTPN6, PTPRC, RAC2, RAPGEF1, RASAL3, RASGRP2, RASSF5, RCSD1, RELB, RELT, RFTN1,
RHOG, RIN3, RNF19B, RPS6KA1, RUNX3, SASH3, SBNO2, SELPLG, SH3BP1, SIPA1, SMAP2, SP140, SPI1, STAT5A, STAT5B, STAT6, STK10, STK4, STX11, STXBP2, SUN2, TAGAP, TAP1, TBC1D10C, TCIRG1,
TEP1, TFEB, TGFB1, THEMIS2, TLR2, TLR8, TMC6, TMC8, TNFAIP8, TNFRSF14, TNFRSF1B, TNIP1, TRAF1, TRAPPC10, TRIM22, TRIM25, TYK2, UBALD2, UNC13D, UNC93B1, VASP, VAV1, WAS, WIPF1, ZC3H12A
